FEMALE REPRODUCTIVE GLAND (part 2 of 2)
Homo sapiens, Enrichr library TISSUES Curated 2025

Set type: genes or proteins expressed in a tissue or cell type
Resource: https://tissues.jensenlab.org/Search

Genes, continued:
MYO7B, MYO9A, MYOCD, MYOM3, MYOZ3, MYRIP, MYT1L, MZT2A, N4BP3, NAA15, NAA60, NAB1, NACA, NACA2, NADSYN1, NAE1, NAGLU, NAGPA, NAIP, NANOGNB, NANOS1, NANOS2, NAPB, NAPSA, NASP,
NAT10, NAXD, NBEA, NBPF1, NBPF11, NBPF15, NBPF3, NBPF4, NBR1, NCAM1, NCAM2, NCAPD2, NCAPG, NCAPG2, NCBP1, NCEH1, NCF1, NCKAP5, NCLN, NCOA1, NCOA2, NCOA4, NCOA6, NCOA7, NCS1,
NCSTN, NDE1, NDN, NDNF, NDRG3, NDST2, NDUFAF3, NDUFB10, NDUFB7, NDUFC2, NECAP2, NEDD1, NEDD4, NEDD4L, NEFH, NEGR1, NEIL1, NEIL2, NEK10, NEK2, NEK4, NEK5, NEK8, NELFA, NELFB,
NELFE, NEMP2, NETO2, NEU3, NEU4, NEURL4, NFATC4, NFKBID, NFRKB, NFS1, NFX1, NFXL1, NFYA, NGRN, NHERF2, NHLRC3, NHS, NIBAN2, NICN1, NID1, NINL, NIPBL, NISCH, NIT2, NKAP,
NKD1, NKIRAS2, NLRC4, NLRC5, NLRP2, NLRP4, NLRP5, NME5, NME9, NMU, NMUR1, NOC4L, NOD1, NOD2, NOL9, NOMO2, NOP16, NOP2, NOP53, NOSTRIN, NOTCH2NLB, NOTO, NOX4, NOX5, NOXO1,
NOXRED1, NPAT, NPC2, NPEPL1, NPFF, NPHP3, NPHP4, NPL, NPM1, NPNT, NPY1R, NR1H2, NR2C1, NR2C2, NR2F2, NR4A2, NR6A1, NRAS, NRBP2, NRDC, NRIP1, NRK, NRM, NRP1, NRP2,
NRROS, NSD2, NSG1, NSMCE3, NSRP1, NSUN4, NSUN6, NSUN7, NT5C1B-RDH14, NT5C3B, NT5DC1, NTF4, NTMT1, NUB1, NUBP2, NUBPL, NUDCD2, NUDT1, NUDT10, NUDT12, NUF2, NUMB, NUP107, NUP153, NUP155,
NUP160, NUP188, NUP210, NUP210L, NUP214, NUP35, NUP42, NUP43, NUP58, NUP62, NUP85, NUP98, NUS1, NUTF2, NUTM1, NXF2, NXF2B, NXF3, NXN, NXT2, OASL, OAZ3, OBI1, ODAD1, ODAD2,
ODAD3, ODAD4, ODAPH, ODF2, OGFOD1, OGFRL1, OGN, OLA1, OLFML2B, OLIG3, OOSP2, OPA3, OPALIN, OPLAH, OPN3, OPTN, OR10A3, OR10A4, OR10AD1, OR10C1, OR10J1, OR10J5, OR10S1, OR11A1, OR12D3,
OR13A1, OR13C5, OR1C1, OR1E1, OR1J2, OR1J4, OR1K1, OR1Q1, OR2A12, OR2A14, OR2A5, OR2AG1, OR2AT4, OR2H1, OR2J3, OR2L2, OR2L3, OR2M3, OR2M4, OR2T2, OR2Z1, OR4C13, OR4D1, OR4D5, OR4F6,
OR4K1, OR4M1, OR4M2B, OR51G1, OR51S1, OR52D1, OR52E8, OR52H1, OR52I2, OR52K1, OR52N5, OR56A4, OR5A1, OR5A2, OR5B2, OR5C1, OR5H1, OR5H14, OR5K1, OR5L2, OR5T2, OR5V1, OR6B1, OR6F1, OR6K2,
OR6Q1, OR6V1, OR6X1, OR7A5, OR7C1, OR7D4, OR8B8, OR8D2, OR8G1, OR8J1, OR8K1, OR9A2, OR9A4, OR9K2, ORAI1, ORC3, ORC6, ORMDL3, OSBP2, OSCAR, OSCP1, OSER1, OSGIN1, OSGIN2, OSR2,
OSTM1, OTOA, OTOG, OTUD4, OTUD6A, OTUD7B, OTULIN, OVCA2, OVGP1, OVOL2, OXCT2, OXTR, P2RY14, P3H1, P4HA3, PAAF1, PABIR2, PABIR3, PABPC3, PABPC5, PABPN1L, PACRG, PACSIN2, PADI6, PAFAH1B2,
PAIP2, PALB2, PALD1, PALS2, PANK2, PAOX, PAPLN, PAPOLA, PAPOLB, PAQR3, PAQR7, PARD3, PARG, PARM1, PARN, PARP10, PARP11, PARP12, PARP14, PARP9, PARPBP, PARVA, PARVG, PASD1, PAXBP1,
PAXIP1, PBK, PBX4, PCBP2, PCDH20, PCDHA8, PCDHB16, PCDHB7, PCDHB8, PCDHGA11, PCF11, PCGF5, PCGF6, PCID2, PCIF1, PCM1, PCMTD1, PCNP, PCNX4, PCP2, PCSK4, PCYT2, PDCD6, PDCD6IP, PDCL,
PDE1B, PDE4D, PDE8A, PDE8B, PDE9A, PDGFB, PDGFC, PDGFD, PDHA2, PDIK1L, PDILT, PDK3, PDLIM7, PDP2, PDPR, PDSS2, PDXDC1, PDXK, PDZD8, PDZRN3, PDZRN4, PEDS1, PEG10, PELI1, PELI2,
PELO, PELP1, PEMT, PES1, PEX11B, PEX11G, PEX12, PEX19, PEX5, PEX7, PFDN6, PFKFB3, PFKFB4, PFN4, PGAP1, PGAP2, PGAP4, PGK1, PGK2, PGLYRP2, PGM3, PGRMC1, PGRMC2, PHACTR4, PHB1,
PHC2, PHC3, PHF13, PHF7, PHLDB2, PHLDB3, PHTF2, PIAS2, PID1, PIDD1, PIEZO2, PIF1, PIGB, PIGF, PIGL, PIGM, PIGN, PIGO, PIGP, PIGT, PIGU, PIGY, PIH1D2, PIK3C2B, PIK3C2G,
PIK3C3, PIK3IP1, PIKFYVE, PILRB, PIM2, PIP4K2C, PIP4P1, PIP5K1B, PITPNA, PITPNB, PITRM1, PIWIL1, PIWIL2, PIWIL4, PKD1L1, PKD1L3, PKD2L1, PKD2L2, PKDREJ, PKM, PKMYT1, PKN3, PLA1A, PLA2G6, PLAA,
PLAAT1, PLAAT2, PLAAT3, PLAAT4, PLAAT5, PLAC9, PLAGL1, PLAGL2, PLAT, PLBD2, PLCB1, PLCB2, PLCG1, PLCH1, PLCL2, PLD3, PLEK2, PLEKHA1, PLEKHA8, PLEKHB2, PLEKHG4, PLEKHH3, PLEKHJ1, PLEKHM2, PLEKHN1,
PLK4, PLLP, PLPP2, PLPP5, PLPP6, PLPPR5, PLS1, PLSCR2, PLSCR4, PLXDC1, PLXDC2, PLXNA4, PLXNB2, PM20D1, PM20D2, PMAIP1, PMFBP1, PMP2, PMPCA, PNKD, PNKP, PNLDC1, PNMA1, PNMA2, PNMA3,
PNPLA6, PNPLA8, PNRC2, POC1A, POC1B, POC5, PODN, PODNL1, POFUT2, POFUT3, POFUT4, POGLUT3, POGZ, POLG2, POLGARF, POLK, POLL, POLR1A, POLR1B, POLR1G, POLR2A, POLR2K, POLR3C, POM121, POMT1,
POMT2, POMZP3, PON2, POP5, POPDC1, POT1, POU2F3, POU4F2, POU5F2, PP2D1, PPA2, PPEF1, PPFIBP2, PPIF, PPIL6, PPIP5K1, PPM1A, PPM1E, PPM1J, PPM1K, PPM1N, PPP1R12A, PPP1R12C, PPP1R13L, PPP1R14C,
PPP1R18, PPP1R2, PPP1R21, PPP1R2B, PPP1R2C, PPP1R35, PPP1R36, PPP1R42, PPP2R1B, PPP2R2C, PPP2R2D, PPP2R5A, PPP2R5C, PPP2R5E, PPP3CB, PPP3CC, PPP3R2, PPP4R3C, PPP6R1, PPP6R2, PPP6R3, PPT1, PPY, PRAME, PRDM14,
PRDM4, PRDM9, PRDX3, PRDX5, PRELID1, PREPL, PREX2, PRICKLE1, PRKAA1, PRKACB, PRKACG, PRKAG1, PRKAR1A, PRKAR1B, PRKAR2A, PRKAR2B, PRKCA, PRKCH, PRKCI, PRKCSH, PRKCZ, PRKD1, PRKD2, PRKD3, PRKG1,
PRKN, PRKRA, PRL, PRM2, PRMT5, PRND, PRNP, PROCA1, PROK1, PROK2, PROKR1, PROKR2, PRORP, PROSER3, PRPF31, PRPF38B, PRPF4, PRPF40B, PRPF6, PRPF8, PRPS1L1, PRPS2, PRR19, PRR7, PRRC1,
PRRC2C, PRRT2, PRSS12, PRSS37, PRSS38, PRSS50, PRSS54, PRSS57, PRSS58, PRUNE1, PSAPL1, PSEN2, PSG3, PSIP1, PSMA1, PSMA3, PSMA5, PSMA6, PSMA7, PSMA8, PSMD1, PSMD12, PSMD14, PSMD2, PSMD5,
PSMD6, PSMD8, PSME3, PSME3IP1, PSME4, PSTPIP2, PTBP1, PTBP3, PTCD1, PTCHD1, PTGDS, PTGER1, PTGES, PTGES3, PTGR3, PTK2B, PTK7, PTMA, PTP4A1, PTP4A2, PTPDC1, PTPN12, PTPN2, PTPN23, PTPN3,
PTPN6, PTPRA, PTPRR, PTPRU, PTRH2, PTTG1, PTTG1IP, PUDP, PUF60, PUS1, PUS7L, PWWP3B, PXDN, PXDNL, PXT1, PXYLP1, PYGO2, PYURF, QARS1, QRICH2, QRSL1, QSER1, QSOX2, QTRT2, R3HDM2,
RAB11FIP3, RAB11FIP4, RAB11FIP5, RAB13, RAB17, RAB18, RAB25, RAB27A, RAB28, RAB29, RAB2B, RAB33B, RAB34, RAB3D, RAB3GAP1, RAB3GAP2, RAB40C, RAB4B, RAB5B, RAB5C, RAB6A, RABEP1, RABEP2, RABEPK, RABGAP1,
RABGEF1, RABL3, RACK1, RAD17, RAD21, RAD23A, RAD23B, RAD50, RAD51, RAD51AP2, RAD52, RAD54L, RAD9A, RAD9B, RADIL, RAG1, RAG2, RAI14, RALGAPB, RALGPS2, RALY, RAN, RANBP17, RANBP3, RANBP3L,
RANBP9, RAP1B, RAP2C, RAPGEF1, RAPGEF4, RARS2, RASA3, RASD1, RASGEF1C, RASGRP1, RASL12, RASSF8, RB1, RBAK-RBAKDN, RBBP5, RBBP8, RBCK1, RBL1, RBL2, RBM10, RBM15, RBM17, RBM19, RBM22, RBM26,
RBM33, RBM34, RBM4, RBM46, RBM48, RBM5, RBM7, RBMX, RBMXL2, RBMXL3, RBMY1D, RBMY1F, RBMY1J, RBPJ, RBSN, RBX1, RC3H1, RCAN1, RCAN3, RCBTB1, RCBTB2, RCC1, RCC1L, RCE1, RCN1,
RCOR3, RDH5, REC114, RECQL4, RECQL5, REEP1, REEP4, REEP6, REG3G, REM2, REP15, REST, RETREG2, RETSAT, REV1, REV3L, REXO4, REXO5, RFC4, RFESD, RFFL, RFPL4B, RFWD3, RFX1, RFX2,
RFX3, RFX4, RFX5, RFX6, RFX7, RFXAP, RGL2, RGL4, RGMA, RGPD1, RGPD2, RGPD5, RGPD6, RGS11, RGS19, RGS22, RGS3, RGS7, RGSL1, RHBDD1, RHBDD2, RHBDL2, RHBG, RHEB, RHEBL1,
RHOBTB1, RHOF, RHOT1, RHOXF1, RHOXF2, RHPN2, RIBC1, RIC1, RIC8B, RIGI, RIMBP3, RIMKLB, RINT1, RIOX1, RIPOR1, RIPPLY3, RITA1, RLIM, RMDN2, RMI1, RMI2, RMND1, RMND5A, RMP64, RNASE1,
RNASE11, RNASE12, RNASE7, RNASEH1, RNASEH2B, RND2, RNF113B, RNF114, RNF123, RNF125, RNF128, RNF133, RNF135, RNF138, RNF141, RNF144A, RNF144B, RNF145, RNF146, RNF148, RNF168, RNF17, RNF182, RNF185, RNF19A,
RNF20, RNF212, RNF217, RNF31, RNF32, RNF38, RNF39, RNF4, RNF40, RNF44, RNF6, RNFT1, RNFT2, RNMT, RNPC3, RO60, ROBO2, ROBO4, ROGDI, ROPN1, ROPN1B, ROPN1L, RORA, RPAP1, RPGRIP1L,
RPL10L, RPL12, RPL14, RPL15, RPL21, RPL22L1, RPL26, RPL29, RPL3, RPL30, RPL34, RPL35A, RPL36A, RPL37, RPL37A, RPL41, RPL7, RPL8, RPLP2, RPP14, RPP38, RPRD2, RPS10, RPS12, RPS14,
RPS19BP1, RPS20, RPS23, RPS3, RPS3A, RPS5, RPS6, RPS6KA1, RPS6KC1, RPS6KL1, RPTOR, RPUSD4, RRAD, RRP15, RRP1B, RSBN1, RSPH1, RSPH10B, RSPH10B2, RSPH3, RSPH6A, RSPH9, RSPO2, RSRP1, RTCB,
RTEL1, RTKN2, RTN4, RTTN, RUBCNL, RUNDC1, RUNDC3A, RUVBL2, RXFP4, RXRA, RXYLT1, RYK, S100A2, S100Z, S1PR3, S1PR5, SACK1F, SACK1H, SAMD1, SAMD10, SAMD14, SAMD4B, SAMD9, SANBR, SAP130,
SARS1, SASH3, SATL1, SAXO1, SAXO4, SAXO6, SAYSD1, SBF1, SBNO2, SCAF4, SCAF8, SCAND3, SCAPER, SCARF1, SCD, SCEL, SCFD2, SCGB2A2, SCML2, SCML4, SCNN1B, SCNN1D, SCOC, SCPEP1, SCRN2,
SCUBE3, SCYL1, SCYL3, SDC1, SDC2, SDCCAG8, SDF2, SDF2L1, SDHC, SDK2, SDR42E1, SEC13, SEC14L1, SEC16A, SEC16B, SEC23A, SEC31A, SEC31B, SEC61A2, SEC62, SEC63, SECISBP2, SECISBP2L, SEL1L2, SELENBP1,
SELENOO, SELENOW, SEMA3C, SEMA3D, SEMA5B, SENP1, SENP5, SENP6, SEPHS1, SEPSECS, SEPTIN1, SEPTIN10, SEPTIN11, SEPTIN12, SEPTIN14, SEPTIN2, SEPTIN4, SEPTIN6, SEPTIN9, SERAC1, SERGEF, SERHL2, SERINC1, SERINC2, SERP1,
SERPINA1, SERPINA5, SERPINB5, SERPINB6, SERPINB9, SERPINE2, SERPING1, SERPINH1, SERTAD3, SESN2, SET, SETD2, SETD3, SETD4, SETD9, SETDB2, SETX, SF3B2, SF3B3, SF3B4, SF3B6, SFI1, SFMBT1, SFRP4, SFXN1,
SGCE, SGF29, SGK3, SGMS1, SGMS2, SGO1, SGO2, SGPL1, SGSH, SGSM2, SH2D3C, SH2D4A, SH2D6, SH3D19, SH3RF1, SH3RF2, SH3YL1, SHARPIN, SHB, SHBG, SHC1, SHC4, SHCBP1, SHCBP1L, SHFL,
SHISA2, SHISAL2A, SHKBP1, SHMT1, SHMT2, SHOC1, SHOC2, SHTN1, SIAE, SIAH1, SIGLECL1, SIGMAR1, SIK3, SIMC1, SIN3A, SIPA1L2, SIRAL2, SIRPD, SIRPG, SIRT1, SIRT2, SIRT3, SIRT4, SIRT5, SIRT7,
SIVA1, SKA3, SKAP2, SKIDA1, SLAIN1, SLAMF1, SLAMF8, SLC10A1, SLC10A6, SLC12A4, SLC12A6, SLC12A7, SLC14A2, SLC16A1, SLC16A10, SLC16A11, SLC16A7, SLC16A9, SLC19A1, SLC19A2, SLC1A6, SLC22A14, SLC22A16, SLC22A23, SLC24A4,
SLC24A5, SLC25A1, SLC25A2, SLC25A21, SLC25A24, SLC25A26, SLC25A3, SLC25A30, SLC25A31, SLC25A32, SLC25A33, SLC25A35, SLC25A36, SLC25A39, SLC25A4, SLC26A9, SLC27A3, SLC2A14, SLC2A4RG, SLC2A8, SLC2A9, SLC30A2, SLC30A3, SLC30A4, SLC30A9,
SLC31A1, SLC33A2, SLC35A5, SLC35C1, SLC35E1, SLC35E2B, SLC35F2, SLC35G3, SLC36A1, SLC36A2, SLC36A3, SLC38A12, SLC38A9, SLC39A10, SLC39A13, SLC39A4, SLC40A1, SLC41A1, SLC41A2, SLC41A3, SLC44A2, SLC44A4, SLC44A5, SLC45A4, SLC46A2,
SLC46A3, SLC48A1, SLC4A10, SLC4A3, SLC4A9, SLC52A3, SLC60A2, SLC61A1, SLC66A2, SLC66A3, SLC67A2, SLC6A14, SLC6A16, SLC6A2, SLC6A6, SLC6A8, SLC7A5, SLC7A6OS, SLC7A7, SLC8A2, SLC9A9, SLC9B1, SLC9B2, SLC9C1, SLC9C2,
SLCO1B1, SLCO3A1, SLCO6A1, SLF1, SLF2, SLFNL1, SLIT3, SLK, SLPI, SLTM, SMAP1, SMARCA5, SMARCAD1, SMARCAL1, SMARCC1, SMARCE1, SMC1B, SMC4, SMC5, SMC6, SMCHD1, SMCP, SMG5, SMG6, SMG7,
SMG8, SMIM12, SMIM20, SMNDC1, SMOC2, SMPD1, SMPD4, SMUG1, SMURF1, SMYD2, SMYD3, SMYD5, SNAI1, SNAP23, SNAP47, SNAP91, SNCAIP, SNIP1, SNN, SNRNP27, SNRNP48, SNRNP70, SNTA1, SNTB2, SNW1,
SNX1, SNX10, SNX11, SNX14, SNX17, SNX29, SNX31, SOCS5, SOD2, SOFU1, SOHLH1, SORT1, SOS1, SOSTDC1, SOX18, SOX30, SOX4, SOX5, SOX6, SOX9, SPA17, SPACA1, SPACA3, SPACA4, SPACA5,
SPACA5B, SPACA6, SPACA7, SPACA9, SPAG1, SPAG11A, SPAG16, SPAG17, SPAG5, SPAG6, SPAG8, SPAG9, SPAM1, SPANXA1, SPANXA2, SPANXB1, SPANXD, SPATA1, SPATA16, SPATA17, SPATA18, SPATA19, SPATA2, SPATA20, SPATA21,
SPATA22, SPATA2L, SPATA31A3, SPATA31A7, SPATA31D1, SPATA31D3, SPATA31D4, SPATA31E1, SPATA31F1, SPATA32, SPATA33, SPATA4, SPATA46, SPATA6, SPATA7, SPATA9, SPATC1, SPATC1L, SPATS2, SPCS2, SPDEF, SPDYE1, SPDYE2, SPDYE3, SPECC1,
SPEF1, SPEF2, SPEM2, SPG11, SPHK1, SPIN2B, SPINK2, SPINT2, SPIRE1, SPMAP2, SPMIP10, SPMIP9, SPO11, SPOCD1, SPOCK1, SPON1, SPOUT1, SPPL2A, SPPL2B, SPPL2C, SPPL3, SPRED2, SPRTN, SPSB3, SPTSSB,
SPTY2D1, SPZ1, SRCAP, SRD5A3, SREK1, SRL, SRP19, SRP68, SRPK3, SRRM1, SRRM2, SRRT, SRSF1, SRSF12, SRSF2, SRSF5, SRSF8, SS18L1, SSMEM1, SSNA1, SSPN, SSR2, SSUH2, SSX2, SSX2B,
SSX2IP, SSX3, ST13, ST6GAL2, ST6GALNAC2, ST7L, ST8SIA6, STAG3, STAM2, STAP2, STARD5, STARD9, STAT1, STAT4, STAU2, STIP1, STK10, STK25, STK31, STK33, STK36, STK39, STK40, STKLD1, STMN1,
STN1, STOML1, STON1-GTF2A1L, STPG1, STPG3, STPG4, STRA6, STRBP, STRN4, STX2, STX4, STX7, STXBP3, SUCLA2, SUCLG2, SUCO, SUFU, SUGP1, SUGP2, SULT4A1, SUMF1, SUMF2, SUMO2, SUN1, SUN3,
SUN5, SUPT16H, SUPT20H, SUPT3H, SUPT4H1, SUPT6H, SUPV3L1, SUSD3, SUSD4, SUV39H2, SV2A, SV2B, SVEP1, SVIP, SVOPL, SWT1, SYCE1, SYCE2, SYCE3, SYCP1, SYCP2, SYCP2L, SYCP3, SYNE1, SYNE2,
SYNGAP1, SYNJ2, SYNJ2BP, SYPL1, SYPL2, SYT16, SYT8, SYTL1, SYTL2, SZT2, TAB2, TAC1, TACC1, TACC2, TADA2A, TADA3, TAF11, TAF15, TAF1L, TAF5, TAF6L, TAF7L, TAF8, TAF9, TALDO1,
TAMALIN, TAOK2, TAPT1, TARDBP, TARM1, TARS1, TASOR, TASOR2, TASP1, TAX1BP1, TBATA, TBC1D10A, TBC1D10B, TBC1D13, TBC1D14, TBC1D15, TBC1D16, TBC1D17, TBC1D22A, TBC1D26, TBC1D32, TBC1D3B, TBC1D3G, TBC1D3I, TBC1D4,
TBC1D5, TBC1D7, TBCA, TBCD, TBCE, TBK1, TBL2, TBPL1, TBX1, TBX21, TBX6, TC2N, TCP1, TCP10L, TCP11, TCP11X2, TCTN1, TCTN3, TDO2, TDRD1, TDRD10, TDRD12, TDRD3, TDRD5, TDRD6,
TDRD7, TDRD9, TDRP, TEAD2, TECPR1, TECR, TEDC2, TEKT1, TEKT2, TEKT3, TEKT4, TEKT5, TEKTL1, TELO2, TENT4B, TENT5C, TENT5D, TERB1, TERB2, TESK2, TESMIN, TEX10, TEX101, TEX11, TEX12,
TEX13A, TEX13B, TEX14, TEX15, TEX19, TEX2, TEX28, TEX35, TEX38, TEX44, TEX55, TFAP2C, TFDP2, TFG, TFIP11, TGFB1I1, TGIF2LX, TGIF2LY, THADA, THAP6, THAP8, THBS1, THBS2, THEMIS2, THOC2,
THOC6, THOC7, THOP1, THPO, THRA, THRB, THSD4, THUMPD3, TIAM2, TICAM1, TIGD4, TIGD5, TIMM17A, TIMM23, TIMM8B, TIMP1, TIPARP, TJAP1, TJP2, TJP3, TK2, TKTL1, TKTL2, TLCD3B, TLCD5,
TLE1, TLE3, TLE4, TLE5, TLK1, TLK2, TLL2, TLR3, TLR7, TM2D1, TM2D2, TM4SF19, TM7SF2, TMBIM6, TMC1, TMC2, TMC5, TMCO5A, TMED5, TMEM100, TMEM106A, TMEM107, TMEM116, TMEM117, TMEM126A,
TMEM127, TMEM132B, TMEM132C, TMEM135, TMEM147, TMEM161B, TMEM163, TMEM167A, TMEM167B, TMEM179B, TMEM18, TMEM185A, TMEM198, TMEM200B, TMEM208, TMEM209, TMEM217, TMEM220, TMEM231, TMEM234, TMEM237, TMEM239, TMEM245, TMEM25, TMEM254,
TMEM256, TMEM266, TMEM270, TMEM31, TMEM38A, TMEM39B, TMEM41A, TMEM42, TMEM43, TMEM51, TMEM54, TMEM63B, TMEM63C, TMEM64, TMEM67, TMEM69, TMEM97, TMOD3, TMPPE, TMPRSS12, TMPRSS2, TMPRSS4, TMTC1, TNFAIP3, TNFRSF10A,
TNFRSF10B, TNFRSF8, TNFSF13, TNFSF4, TNKS, TNKS2, TNP1, TNPO3, TNRC6B, TNS2, TOGARAM2, TOLLIP, TOM1L2, TOMM40, TOMM5, TOP1MT, TOP3A, TOPAZ1, TOPBP1, TP53BP2, TP53I11, TP53INP2, TP53RK, TP53TG3F, TP53TG5,
TP73, TPCN2, TPD52L2, TPD52L3, TPGS1, TPGS2, TPK1, TPM4, TPP2, TPRG1, TPRN, TPRX1, TPTE, TPTE2, TPX2, TRABD, TRADD, TRAF5, TRAF6, TRAPPC11, TRAPPC2, TRAPPC8, TREX1, TRIM10, TRIM11,
TRIM14, TRIM16, TRIM17, TRIM22, TRIM24, TRIM27, TRIM36, TRIM37, TRIM39, TRIM42, TRIM45, TRIM49, TRIM6-TRIM34, TRIM60, TRIM61, TRIM69, TRIML1, TRIML2, TRMT10A, TRMT1L, TRMT44, TRMT61A, TRPC6, TRPT1, TRPV1,
TRUB1, TRUB2, TSACC, TSC1, TSC22D1, TSEN15, TSGA10, TSGA10IP, TSHZ2, TSHZ3, TSLP, TSNAX, TSPAN1, TSPAN17, TSPAN3, TSPAN5, TSPAN6, TSPY10, TSPYL1, TSPYL2, TSPYL4, TSPYL5, TSPYL6, TSR3, TSSK1B,
TSSK2, TSSK3, TSSK4, TTBK1, TTBK2, TTC17, TTC21A, TTC21B, TTC23L, TTC28, TTC29, TTC3, TTC39A, TTC39C, TTC4, TTC7A, TTC8, TTF2, TTI1, TTI2, TTK, TTLL1, TTLL10, TTLL13, TTLL2,
TTLL3, TTLL4, TTLL6, TTLL7, TTLL9, TTPAL, TUBA3D, TUBA3E, TUBB6, TUBD1, TUBE1, TUBG1, TUBG2, TUBGCP3, TUBGCP5, TULP2, TUT1, TVP23C-CDRT4, TWF1, TWF2, TWSG1, TXLNA, TXNDC12, TXNDC16, TXNDC2,
TXNDC9, TXNRD1, TXNRD2, TYRO3, TYW2, TYW3, UAP1, UBA2, UBA5, UBAP1, UBAP2, UBE2D2, UBE2D3, UBE2D4, UBE2J2, UBE2L3, UBE2Q2, UBE2R2, UBE2Z, UBE3A, UBE3D, UBE4B, UBL3, UBL4B, UBN2,
UBOX5, UBQLN3, UBQLNL, UBR2, UBR3, UBR4, UBR7, UBTD2, UBTF, UBXN10, UBXN11, UBXN7, UBXN8, UCK1, UEVLD, UFL1, UFSP1, UGCG, UGGT2, UGT2B15, UGT3A1, UGT8, UHMK1, UHRF1, UHRF2,
UIMC1, ULBP1, ULBP3, ULK2, ULK3, ULK4, UMODL1, UNC119, UNC45A, UNC50, UNC5B, UNC80, UNC93A, UNK, UPF2, UPK1B, UPP1, URI1, USF1, USF3, USO1, USP1, USP12, USP13, USP18,
USP19, USP2, USP20, USP21, USP25, USP26, USP32, USP34, USP36, USP37, USP38, USP40, USP43, USP44, USP46, USP47, USP51, USP6NL, USP7, USP8, USP9X, USP9Y, USPL1, UTP15, UXT,
VAMP2, VARS1, VARS2, VASH2, VAT1, VCPIP1, VCPKMT, VEZT, VIM, VIRMA, VMP1, VPREB3, VPS13A, VPS16, VPS35, VPS35L, VPS37D, VPS39, VPS41, VPS4B, VPS50, VPS51, VPS54, VPS72, VPS8,
VRK2, VRK3, VRTN, VSIG1, VSIG10, VSNL1, VTA1, VTN, VWA3B, VWA5B1, WAC, WASF1, WASF2, WASHC2C, WASHC3, WASHC4, WBP2NL, WBP4, WDFY3, WDR1, WDR13, WDR20, WDR24, WDR26, WDR35,
WDR37, WDR41, WDR44, WDR45, WDR45B, WDR47, WDR48, WDR59, WDR6, WDR62, WDR74, WDR75, WDR93, WDSUB1, WEE1, WFDC11, WHRN, WIPF2, WIPI1, WIPI2, WNT1, WNT2, WNT3A, WNT4, WNT7A,
WNT7B, WSCD2, WT1, WWP1, WWP2, XAF1, XBP1, XIRP2, XK, XKR3, XKR9, XPC, XPNPEP3, XPO1, XPO5, XPO6, XPO7, XPR1, XRCC2, XRN1, XRN2, XRRA1, XYLB, YOD1, YPEL1,
YTHDF1, YTHDF2, YTHDF3, YWHAZ, ZAN, ZBBX, ZBED2, ZBTB10, ZBTB14, ZBTB17, ZBTB21, ZBTB26, ZBTB32, ZBTB33, ZBTB35, ZBTB37, ZBTB39, ZBTB44, ZBTB45, ZBTB47, ZBTB49, ZBTB6, ZBTB8B, ZC2HC1C, ZC3H13,
ZC3H14, ZC3H18, ZC3HAV1L, ZC3HC1, ZCCHC13, ZCCHC14, ZCCHC17, ZCCHC4, ZCCHC7, ZCCHC8, ZCWPW1, ZDHHC12, ZDHHC13, ZDHHC16, ZDHHC17, ZDHHC19, ZDHHC20, ZDHHC21, ZDHHC23, ZDHHC3, ZDHHC4, ZER1, ZFAND2B, ZFAND4, ZFP28,
ZFP36L1, ZFP41, ZFP42, ZFP69, ZFP90, ZFP91, ZFR, ZFX, ZFY, ZFYVE1, ZFYVE19, ZFYVE26, ZFYVE27, ZFYVE28, ZFYVE9, ZGRF1, ZHX3, ZIM3, ZKSCAN2, ZKSCAN3, ZKSCAN8, ZMAT2, ZMPSTE24, ZMYM2, ZMYM6,
ZMYND10, ZMYND12, ZMYND15, ZMYND8, ZNF10, ZNF100, ZNF106, ZNF107, ZNF12, ZNF133, ZNF135, ZNF14, ZNF140, ZNF146, ZNF16, ZNF160, ZNF165, ZNF169, ZNF177, ZNF181, ZNF184, ZNF19, ZNF202, ZNF212, ZNF219,
ZNF221, ZNF223, ZNF225, ZNF227, ZNF233, ZNF24, ZNF25, ZNF251, ZNF254, ZNF257, ZNF266, ZNF267, ZNF275, ZNF280C, ZNF282, ZNF284, ZNF3, ZNF300, ZNF302, ZNF318, ZNF324B, ZNF326, ZNF329, ZNF331, ZNF333,
ZNF334, ZNF345, ZNF346, ZNF347, ZNF383, ZNF384, ZNF385B, ZNF394, ZNF395, ZNF398, ZNF415, ZNF419, ZNF420, ZNF431, ZNF433, ZNF436, ZNF439, ZNF44, ZNF443, ZNF451, ZNF454, ZNF461, ZNF467, ZNF473, ZNF474,
ZNF479, ZNF480, ZNF485, ZNF487, ZNF490, ZNF501, ZNF502, ZNF507, ZNF510, ZNF511, ZNF512, ZNF512B, ZNF513, ZNF518B, ZNF524, ZNF532, ZNF541, ZNF543, ZNF546, ZNF547, ZNF548, ZNF550, ZNF551, ZNF555, ZNF564,
ZNF565, ZNF568, ZNF571, ZNF574, ZNF575, ZNF585B, ZNF586, ZNF595, ZNF596, ZNF599, ZNF606, ZNF607, ZNF608, ZNF610, ZNF611, ZNF618, ZNF626, ZNF627, ZNF638, ZNF652, ZNF653, ZNF658, ZNF667, ZNF668, ZNF672,
ZNF676, ZNF677, ZNF678, ZNF679, ZNF680, ZNF683, ZNF687, ZNF692, ZNF696, ZNF700, ZNF701, ZNF704, ZNF705A, ZNF705B, ZNF709, ZNF711, ZNF714, ZNF716, ZNF726, ZNF730, ZNF732, ZNF736, ZNF746, ZNF768, ZNF77,
ZNF772, ZNF782, ZNF785, ZNF8, ZNF816, ZNF829, ZNF839, ZNF84, ZNF841, ZNF843, ZNF846, ZNF875, ZNF92, ZNF93, ZNG1E, ZNHIT3, ZNHIT6, ZNRD2, ZNRF1, ZNRF2, ZNRF4, ZP2, ZP3, ZP4, ZPBP,
ZPBP2, ZPLD1, ZRANB1, ZRANB3, ZSCAN2, ZSCAN21, ZSCAN29, ZSCAN32, ZSCAN5A, ZSWIM2, ZSWIM3, ZWILCH, ZXDC
